GO term: regulation of calcium ion import across plasma membrane
Species: Gallus gallus
Database: Gene Ontology annotations
Description: Any process that modulates the frequency, rate or extent of calcium ion import across plasma membrane.
Identifier: GO:1905664
Parent terms: is a regulation of calcium ion import; is a regulation of calcium ion transmembrane transport
Regulates: regulates calcium ion import across plasma membrane
Aspect: biological process
Evidence codes: IEA electronic annotation

Genes annotated directly (1):
- FYN (FYN proto-oncogene, Src family tyrosine kinase): involved in, IEA
